forebrain
Homo sapiens, Harmonizome dataset TISSUES Curated Tissue Protein Expression Evidence Scores

The anterior of the three primary divisions of the developing vertebrate brain or the corresponding part of the adult brain that includes especially the cerebral hemispheres, the thalamus, and the hypothalamus and that especially in higher vertebrates is the main control center for sensory and associative information processing, visceral functions, and voluntary motor functions. (BRENDA Tissue and Enzyme Source Ontology, BTO_0000478)

Set type: tissue
Association: protein-tissue associations by integrating evidence from manual literature curation
Measurement: association by literature curation

Genes (1913):
SHISA6, RRP12, PRCC, ZNF346, KIF21A, CHP2, AGBL4, IGFBP7, FRMD4A, ASMT, EVI2A, PWWP3B, CTNNA2, BTBD10, ARHGAP33, SEMA5B, RASL12, RPE65, LGALS8, LIMK1, ZC3H12B, SYT16, PAQR6, EPHX1, ATP6V1B2,
RTCB, PLAAT3, IPCEF1, SLC35D3, CENPM, PCMT1, WAC, ADORA2A, C1QTNF8, RAB4A, ACTR10, CCDC126, CHRNA2, ATP1B2, PRPF40A, MMGT1, RPN1, STX1A, KLF10, RAPGEF3, COMMD5, FICD, SDCCAG8, H3C12, CTC1,
COQ6, ESD, ID2, PACSIN1, LRTM2, ANKRD34A, SEPTIN3, KIF6, MSTO1, PHYHD1, SEMA4F, MATR3, ASPHD2, ZSCAN1, PPP2R1B, GLMP, ME3, ETNPPL, RAP2C, TAFA2, SLCO4A1, MED15, EXD2, TBCE, NEIL2,
IL13RA1, KCNK4, ATP6V1A, PIRT, COX4I1, SLC4A11, PNKD, TMEM132D, STAP1, MPDZ, CLCN6, PPP3CA, KCNB1, DCUN1D1, YAF2, CPEB4, MARCHF3, HP1BP3, TNFAIP1, ARHGEF7, P4HTM, SGPP1, CKMT1A, SETX, SLC18A3,
HADHA, ANK3, EEF1A2, BBS10, TEPSIN, CALD1, IMPA1, MTMR9, THAP10, MAP7D2, NFASC, DAZAP2, DGKG, ARMC6, HCFC2, LIN7A, RBM11, NFIB, GOLT1B, ZNF214, KLK7, TMED10, GPR17, RAD52, PCSK2,
RHOB, GCOM1, C1GALT1C1, HAUS8, FAM161A, CDK16, RCN3, VMA22, STRIP1, CHN1, EFS, CDH4, DUSP22, DAOA, C14orf132, BCLAF3, EVA1C, PDHB, CARM1, METTL18, REPS2, OR2H2, ZFP1, POC5, LGALS3,
TMEM67, RAP2A, FAM234A, ELOVL7, ITGA6, CCNO, MRFAP1, ZNF75D, PPIA, LHFPL6, RBM25, LMTK1, KCNJ13, DNAJC19, ADRA1D, ATAD3C, PHF2, MRPL10, GTPBP8, EPM2A, ATP10B, ZNF439, LSM4, YIPF1, ATL1,
SKAP2, GJB1, FRAS1, ZNF658, NEMP1, SLC25A23, FAM20B, RRAGA, TLE5, LINGO1, NSD2, STT3A, PRKCZ, UFL1, CDIP1, P2RY13, HCN4, NCEH1, PER1, BLMH, EFNB3, USP16, RFXAP, PPP2R5D, ZC3H15,
ATP6V0A1, TMEM53, TYW1, CCNI, RNPS1, FARSB, SLC17A7, KCTD1, NXPH3, KLK11, GRB7, DNAJC5, LCP1, SOX14, ZNF664, RFX8, PRKCB, HTR2A, PHC3, MYBPC1, SLC6A12, CFAP91, SLC5A11, C9orf72, CERS1,
CPNE8, ZNF708, H3C7, KCNH6, SRD5A1, SLC26A4, PRKCD, CLDN2, PHF24, MFSD8, ZNF442, SOCS5, PPM1K, VWA8, ZC3H6, TGFA, DNALI1, RGS8, RAB2A, KCNJ6, FAM107B, HMGN3, PIP4P1, GMFB, HSDL2,
FOXRED1, SRSF10, CX3CR1, JMY, GAS7, STUM, CELF6, CWF19L1, GNA12, AKAP6, NPAT, LANCL3, ATOSB, AFTPH, SPAG16, MIR3187, SLC1A4, PGPEP1, CLK1, AGPAT5, NDUFA8, SERINC1, TAGLN3, PPP1R9B, SLC16A14,
LRRTM3, DEPDC4, NISCH, ATG2A, SCAMP5, SLC6A7, CKB, TAMM41, LRRC57, ECPAS, C2CD5, SKIDA1, MRTFB, TMPRSS9, UBE2W, NOVA1, VARS2, RHOT1, SIAH3, UBAP1, MDGA2, MAD1L1, CYP2J2, CUL9, EXOG,
MAP9, PTPN7, BTN2A2, RAN, JAM3, TMEM232, SLC18B1, CACNA1A, ATP13A4, DOP1A, CALB1, PSD4, SMARCE1, IDH3A, FRA10AC1, HEPN1, RNF208, EXOC5, SDHA, TSPAN14, CLNS1A, ATXN10, RRAGD, HARS1, MKKS,
UPK3B, EYA3, KIZ, KLK8, GIN1, LSM1, STXBP6, TAF13, RGS7BP, PAK6, DCLK2, ISCA1, ANGPT2, FN1, SLCO2B1, ABHD13, PAM, KCNH2, SCRN3, SRP9, ZFP90, SYBU, CCNL2, NYAP1, CACNA1C,
TMEFF1, RXFP3, ZNF384, PIGT, ASB8, PMCH, DDX3Y, KLHL2, PTGR1, GABARAP, AIFM3, PARG, TP53BP2, NDUFS1, EIF1AX, HHAT, RBM4B, NTRK2, NOG, PRMT9, CPT1C, CPOX, EIF3F, DPP10, CUX1,
RSPO3, ALOXE3, PCYT1B, SULT1A1, PIGH, NEUROD6, FYRD1, PPP2R2C, KDSR, TRIM6-TRIM34, CLPTM1, TMSB4Y, PEX5L, TSPYL2, MAML2, MON2, NDOR1, ANO10, GALC, RRM2B, RPH3A, ZEB1, ATP13A2, OR7A5, SETD2,
SPIN3, WDR36, FDFT1, DENND5A, ZNF540, RND2, LSR, DNAAF1, MRPL11, DOCK7, WWC1, SLC60A1, PABPC5, MTHFD1, FUCA2, NDRG2, KCTD18, USP4, PYCR3, PREX1, IL20RB, DST, TRMT10B, CRYL1, CACNG5,
PLXDC1, H2BC11, STK25, UBE2Q2, SLC30A3, RFC5, ADGRA2, C1orf35, PHF6, SLCO1C1, TNS3, HLA-B, BICD1, HS3ST5, SYP, TDRKH, PTK2B, FBXW11, NDRG4, PPP2R2B, HPCA, RPS6KC1, RIPOR1, SMN2, PRICKLE4,
DYNLT3, ACAT2, PRTFDC1, ARPP19, ATG13, CHRNB2, NALF1, PIAS1, SUCLG2, ZBTB33, ATOH8, UBE4B, PI4K2A, DPH6, ARID4B, CADM4, MAPKAP1, TLK1, MBP, SRP9P1, TPGS2, RCVRN, LHX6, HTR2C, DHX29,
ACHE, DEPP1, ZSCAN20, PCCB, CMKLR2, HMGN4, ATP2C1, CHML, MC4R, NLK, VEZT, CFC1B, ABCF3, ITIH5, RGS3, CSRP1, TMED4, H2BC18, KCNF1, SEMA7A, PNPLA8, SLC2A3, HRH3, CAPZA2, DCTN6,
MEGF9, PRRG1, HMGCR, SETDB2, TOP3A, HEXA, GABRA2, LHFPL5, TSFM, SEL1L3, ORC4, PAFAH1B1, HS6ST1, IL1RAPL2, OAT, NDUFB7, P2RY12, HSPB8, ZFP82, RAP1B, ACOT7, KIF1B, GAP43, ROM1, DPF1,
DNAH6, RAB6B, MSMO1, PIP4K2A, SNRPD3, SAFB2, RNF13, HEBP1, SMN1, SLC4A8, FEM1B, MAP7D1, CKMT1B, HCK, PEX10, KCNT1, CADM2, GSDME, RAB18, SAP18, ID3, TBC1D1, RPAIN, MOGS, MPP7,
OLFM3, ZNF620, GPR12, CTNNA1, FXYD6, CISD3, C1QTNF5, WTAP, TXNRD1, TGFB1I1, MSRA, ZNF25, PTGES3, SLC27A4, ATIC, RGS4, CFLAR, MITD1, CDH1, SRRT, ACOX1, KCNAB2, GRIK5, MPP1, NKD1,
NODAL, RALB, MICALL2, TMEM165, SPOCK3, RLBP1, MRPS25, CHD6, SYN1, ARL8B, KALRN, SESN2, TNFSF10, TMEM132C, NT5M, AMZ2, NDUFB6, RNASEK, ARK2C, FABP3, CAPN5, ELAVL4, PPM1F, SERPINA3, AP3S2,
HOMER2, STIM2, ZZEF1, GOT2, ARL3, NGLY1, SLC13A3, SNTG1, ING5, USP8, ALPL, SACM1L, SLC6A13, GRAMD2A, VASP, GRM2, RAB27B, PEBP1, RAB6A, HDAC10, TMEM17, GPR61, CASQ2, HMBOX1, GLUD1,
CCDC77, CCDC88A, ZNF10, VPS37C, PRUNE1, LRP2BP, CHORDC1, GSKIP, PON2, RSKR, SLC25A37, ELAPOR2, APLN, NSUN5P2, CREG2, TAF11, ACTR1A, MITF, SUSD1, SUMO1, SIRPB1, KCP, SMIM8, CADPS, DRD2,
LRP3, CAPN12, TUBGCP3, DDX41, DMD, TGFB2, CSAD, CHIC1, MCAT, COX10, RDX, NIPA1, BACC1, FAXDC2, TMTC1, BTBD7, H3C1, ANXA6, OGDHL, DLD, ECE2, MXI1, SPRY2, GRIN1, IFT22,
JMJD1C, GSTO2, PCID2, WDFY3, COX7A2, PDE4C, MRO, MRPL36, FMNL2, PRKAR1B, OSBP2, MRAS, ADCY3, HOXA10, SLC25A12, KIF22, PARK7, BRSK2, ELOA, AMT, CORO2B, CSTPP1, USP39, TRIM34, GBGT1,
FARS2, CNTN1, SLC22A15, ZNF286A, SGCE, NECAB2, GABRA4, CES5A, GNPDA2, PDE5A, FLII, TBXAS1, MAMLD1, H3C8, MYO18A, C1QTNF3, UTP11, GJC3, GRID1, SATB1, PDIA2, EIF3M, TMEM233, ZFC3H1, AIF1L,
GNPDA1, UNC5B, GLTP, MYH11, VAMP7, CPE, SLC1A2, LHX2, PUM1, RTP5, NCBP3, FGD6, KISS1R, EFTUD2, WWTR1, RHOBTB3, PLEKHM3, HADHB, BUD13, MTNR1A, TIGD6, GEN1, PLSCR4, SYVN1, PPP4R3B,
PTPRN, PSMC6, LHFPL1, STOML1, QTRT1, LRTM1, SLC23A2, AMPD2, TMEM11, SULT4A1, GDPD2, FUT8, REM1, NMRK1, PRAF2, VPS45, OPALIN, HTR4, CNOT12, CACFD1, SKP2, KNDC1, KCND3, DDTL, ZNF2,
GFAP, DDX17, CD84, NPY2R, RGPD8, CRHBP, TMEM214, ARHGAP36, TSC22D1, TIMM17B, RICTOR, GALR2, MLH1, PLPPR4, HLF, SLF1, ENTREP3, ELMOD1, PRAG1, CYP2G1P, TBC1D2, SBDS, KRABD1, KCNN1, PLD6,
HSPBP1, RNF121, ZCCHC4, PGM1, PITHD1, KITLG, PCNX4, TUSC2, TRIM6, IFIT5, TRPM3, BST1, THY1, TNRC6B, SPIDR, TMEM108, SPSB3, LONRF2, CHMP5, ARAP3, USP45, IFRD1, BMPR2, OLA1, TPRG1L,
BTN3A1, PSTK, UQCR11, SLC30A8, ANKS1B, PPIL2, LRRN3, CDKL2, DENND1A, TDRD5, RNF111, GAB3, ENKUR, ZNF133, AFDN, IFNGR1, GTPBP10, NAPB, MAX, NKPD1, UBE2A, HOMER1, MAP1LC3A, USP43, NDUFAF4,
BCAN, PACS2, FGF12, PCDHB6, LRRN4, CLEC18A, SPP1, FOLH1, OTUD5, MFRP, DDX23, SMAP2, RBM24, ETF1, COQ10B, MISO1, MAT2B, SLC39A14, CGREF1, KL, NFIC, GSS, SRSF8, ENTPD6, ENTREP2,
EMX2, SCARB2, HS6ST3, JAKMIP1, CFC1, RGS18, LGI3, ALDH18A1, ATP2B2, LACTB2, MAP3K14, SAA2, SNX14, DNAJA1, TTR, MYCL, RSL1D1, EXD1, CINP, DNAJA2, ACVR2A, CHN2, NRG1, EXTL2, SAMD9L,
CRELD1, NIM1K, DRC11, CDH12, MIB1, HPCAL4, RAB5B, GNAZ, SARAF, PLA2G4C, GPBP1, SLC17A6, PKN1, BRINP3, MED21, EPOR, DNAAF4, RPF1, BTD, MFSD12, TAS2R1, ZNF34, MAPK9, SLITRK1, DDX3X,
UBA6, PXDC1, GM2A, TTC8, TMTC3, PEG3, POGLUT1, RPL17, NOL4, HYLS1, CCDC167, NADK, RAB2B, IFT80, NELL1, TESPA1, IWS1, FOXP2, ATG14, FIP1L1, DLGAP1, PLCD3, CHMP2B, TPST1, ARNT2,
ZNF600, SCNN1D, IRX6, ESM1, VTI1B, TRIM36, RXFP1, MTMR7, BMPER, ATP8A2, ZDBF2, SDC4, NDEL1, USP34, DMAC2L, PPP2R5A, ADGRV1, ZNF611, GABBR2, AKR1B1, INPPL1, CAMK2B, NPY5R, CPED1, PARS2,
UPRT, RAPGEF4, GON4L, UBL3, EPS15L1, KCND2, UBQLN2, SVOP, SUMO3, PLCD1, PNPLA4, EML2, AKAP8L, PCDH19, NFKB1, MDH1, VWC2L, DNAJC24, CACNB1, LRRC7, LRGUK, EMC1, HTR6, PRKACA, CHRNA4,
ZBTB18, RTN4IP1, GRIK4, FAM171B, CBFA2T2, PCP4, ELK1, TENM2, N4BP3, ANKRD42, MYO16, TMEM223, RPP21, CACNG4, CACNB4, TMEM130, FRS2, GRK1, GALNT2, PLEKHA7, POLR3G, NUDT12, ZFP62, NQO1, SNRNP35,
ZNF618, HDX, CTNNB1, SIRT5, BMP8B, MAPRE2, SERTAD2, DMTN, ZFYVE27, SLC37A3, COMMD1, GALNT17, CABLES1, ADM, PLEKHH1, BCOR, IL32, UGT2A1, ZSCAN18, USP54, OTOF, KCTD13, RRAS2, SLC11A2, DGKH,
ACLY, ATP6V1H, BCL7A, SYNGAP1, TIMM9, LOXL1, YWHAE, ABHD5, SYT3, JADE1, PSMD10, PARP3, RNF170, LMBR1, NUP93, ADH4, SLC25A48, LAT2, RSU1, AMIGO1, NUDT3, PKD1L2, GSN, GABRG2, CHTOP,
JAZF1, DNAJA3, KDM2B, C1QTNF9B, ING2, MBD6, MPC2, DDOST, PLXNB3, TAFA1, ATP2B1, SLC44A2, MTHFR, SYNDIG1, ZNF195, CAPN15, ZDHHC9, NOS3, HEATR5B, BLTP2, TAF1B, TOR1B, ERMN, OPCML, MYCT1,
PDP1, HAX1, MAP3K5, ERMP1, CAP2, SPOCK2, SEC23A, ENO2, RASD1, CTXN2, SLC16A12, SMOC1, OMA1, TSPAN7, PHKA2, NPEPL1, HECTD2, ALDH7A1, SAA1, SERPINI1, ENTPD5, PDE8A, AKAP13, H2BC9, EEF1E1,
AKAP7, UQCRC1, RIMS1, PNMA5, KIF1A, AGTPBP1, ARPP21, WNT10B, ABCB8, RAB40B, UBE2G1, KCNMA1, PHYHIPL, USP46, ACOT13, KCNN2, H3C3, TMEM220, ATP1A3, MLC1, MOSPD2, PNCK, PORCN, TPM1, BEST1,
NDUFS3, KIAA0319, TMEM47, PTPRR, SLC4A3, ABCB1, OSBPL8, LPCAT1, RNF7, RASGEF1A, NSG2, NCOR2, WFS1, SMIM29, SLC6A8, SLC22A1, PRKACB, CFAP52, FLRT1, GPC6, KLF12, PIGG, KLC4, ABCG4, KIF16B,
B3GALT2, ZFTRAF1, R3HDM1, TMEM126B, KCNA1, ADIPOR2, MRPL50, HBS1L, XPO1, RIPK3, ABTB3, RAD51D, ACP1, PPP2R5C, HACE1, SHANK1, NKX6-2, CD55, LYPD6, LDLRAD2, APBB1, TYW1B, ZNF48, ELP3, LYPD1,
PHLDA3, MCF2L, NUP153, RERG, LMBRD1, EOGT, TLR4, HM13, ZNF329, PHACTR3, HLCS, KCNAB1, NUAK1, PDE4DIP, H3C11, ANO3, ZNF691, INSIG2, FBXL15, SLC9D1, SLC6A17, ZNF212, RPRD1B, EML4, CNNM3,
CAB39, STOM, TOR1A, CES4A, PMS2, EIF5A, PCNP, PDIA6, PELI3, OLR1, RXRA, TUBA8, METTL24, NMB, NPL, ICE1, ETV4, ATRNL1, SYT11, AIFM2, ARNT, PRKCG, PRKCH, HS6ST2, CHRNA7,
RNF20, PLEKHA5, GNG7, GNAQ, RILP, CRYZ, NCKIPSD, DGCR6L, PSD2, MAPK10, SQSTM1, TNK2, ASRGL1, GPR183, ARB2A, RYR2, ARHGEF28, ZNF506, PLS3, LIMA1, GFRA1, SRPRA, BCORL1, ADAR, TVP23A,
GALNT11, ERMARD, BDH2, SOS1, NXPE3, INO80C, TMEM273, NDST3, KLHL9, GRIA3, GCA, GEM, FOXJ3, SYNGR3, NWD1, PDHA1, RBM26, ZNG1B, ANAPC4, PTER, THEMIS, USP12, PHIP, SLC35E3, SDHC,
NOL3, NELL2, CARNS1, NMNAT3, RMDN3, GLRB, YWHAZ, TSN, SNRPG, PAPLN, DHRS11, TPP1, RPP38-DT, ZNF493, PPARD, COX11, SH3TC2, CHMP3, FAIM2, ZMYND8, BEGAIN, WNT4, ZNF839, XPC, CHCHD7,
AHCYL2, LDLR, SCN3B, PKP4, KCNE4, LRRC70, SLC18A2, DNAAF5, TACO1, ENOPH1, CCDC3, WWC3, SPIN1, SEPTIN2, KCNIP3, TSC2, ADCY2, STOX1, AAGAB, RAB26, DEAF1, OLIG2, TAX1BP1, SGPP2, LPAR4,
CRTC1, TCAIM, TMEM255A, BCL7B, GCLC, RIC3, CAMTA2, SLC7A10, MSL3, CLIC6, COPB1, CYP26B1, MRAP2, CREB3L3, STMN4, GPR142, MICU1, ELN, FLI1, PDE8B, UBE2F, PTGS1, NEK4, PLSCR3, CRHR1,
PTP4A1, EPS8L2, NEK6, VPS8, RRN3, CYB5D2, CCAR2, UCMA, TRAF1, PCDH17, CAMKK1, CNPY3, PHACTR1, CDC42, ADORA1, SLC35D1, BLTP1, SLC14A1, DRC8, RAB37, SYT15, PRUNE2, TRH, SRSF2, TTYH2,
FBXL4, ARHGEF3, NSF, TARDBP, CDK5RAP2, MTCH2, FRMPD4, PRDX2, ERGIC1, ZNF569, RASSF8, ARIH2, TOX2, BCAS1, LARP6, AARSD1, EHD3, SLC4A2, SLC25A46, NOL9, ELAVL3, H3C6, CHRFAM7A, GPT2, TPD52,
ACP2, DCLK1, DPCD, ZNF180, BCKDHB, RBP7, LSM2, MTRF1, MEIS3, IDH2, CCN3, GAL3ST4, SLC43A2, SASS6, LRRC4C, FMO1, PRPF40B, FBXL5, RALYL, CENPN, RHPN2, CREBZF, ARG2, GRIA1, CSGALNACT1,
RGN, EMC7, OR2S2, HSP90AB1, HOGA1, MYBBP1A, ITPKB, UBE2L3, BRF2, DPP6, GIMAP1, MINPP1, SH3D19, CRHR2, PLLP, EZH1, MYLK, SMC6, TMEM144, ARFGAP2, CNNM1, RANBP10, TCF4, KCNQ3, HSPA13,
ZNF211, YAP1, RUFY2, ALDH4A1, NCOA7, PSMD9, RGS19, ZNF189, KCNIP4, PPIH, OPRD1, HTT, HERC3, SLC16A4, ZNF826P, TIMM44, NRCAM, MYRIP, PALM2AKAP2, RBBP6, SHISA5, ACTR8, CD164, PEMT, CACNA1E,
MTREX, ZCCHC9, ACTR3B, PNPLA5, LMNA, TMT1B, PIP5K1A, SORBS2, RBBP5, GPI, CORO1B, LAYN, KLHDC1, NRIP2, NAP1L6P, SNN, STKLD1, SART3, MTURN, KLHL21, GSTM5, UBE2E1, CCSER2, CCKAR, PNPLA7,
SYNPO, NARS1, LRRC49, CNN3, NPTX1, FRMPD2, PITPNM3, AP1S1, ARL8A, NDUFAF2, GNE, RNASEH2A, KLHL13, NEUROD4, PPFIA2, GPR85, SLITRK3, THRA, OPN4, ZDHHC8, CD47, SDR39U1, PPP1R18, ZNF621, TFE3,
DMTF1, TSSK1B, PRDM10, SNX32, ELP1, KIF13B, S100A1, CBR1, HTR3A, ZNF322, ZMYND11, FLYWCH1, SLC45A3, IMP4, C1QTNF9, COPS8, GJB6, SIRPA, NME7, ADRA1A, NPNT, SCG2, GAPT, PDPR, EIF2AK1,
HOXD1, DKK3, KIF5A, ELOVL4, PSMB5, ZNF41, ATP11C, DNM1L, MTMR11, WSB1, MYNN, SHOC2, PHLPP2, SPIRE1, GABARAPL2, INTS3, EHHADH, ITM2C, PHC2, SUN1, BRF1, ABLIM2, COPS3, SIAE, CEP44,
SEC31A, UST, H3C10, HAGH, PDLIM2, CYB561, SLC3A1, FDXR, SHPRH, CYFIP2, DPYSL5, RGL2, KIAA0319L, PDYN, RASGRP2, ACER3, PCDH10, ENC1, SPAG6, GK5, OTUD6B, BAIAP3, GFRA3, AHCYL1, LSS,
ARHGDIA, RGS14, TMEM128, RAB14, BEX1, PKIB, SGK1, PRND, CCSAP, SERPINE2, ZFAND6, STXBP1, KCNC2, ECHDC1, TDRD7, PPME1, IRAG1, TOB1, FHL1, SLC25A29, CANT1, CDC50A, GNA13, DDI2, TMEM41B,
CLTA, CGN, NME9, H3C4, CYP7B1, SPOCK1, ADCYAP1R1, SF1, ABCA11P, TMX1, MAP7, SOD2, GARS1, PCDH9, SYNPR, CSDE1, SEPTIN4, ERBB3, KIF1C, MAP1S, KCNQ2, GSTK1, ZNF354B, SLC35F3, PPIL4,
SLC16A3, ACP7, SLC38A1, WEE1, HYI, CLSTN1, PDE4B, ZBTB42, ASIC2, NT5C3A, SORD, RABAC1, SLC25A34, GPR155, HERC6, RAB24, ZNF324B, ARHGEF33, OR13A1, SCYL1, PARP9, IL34, NT5C2, SNRPF, CCT2,
ECEL1, GABRG1, DDB1, DNER, SECISBP2, GRAMD2B, H3C2, ASTE1, LMCD1, CMSS1, SNAP25, ANKRD28, TRAFD1, ALDH1L1, NPIPB3, SLC5A7, GARNL3, ACSS1, MAP2K4, ZNF710, EMC4, PLEKHB1, SLC1A3, PSMD6, CMTM8,
DBNDD1, ASPH, RASGRP1, FYTTD1, ADD1, D2HGDH, GTF2H1, RUNDC3A, SEC22C, BRIX1, ELAC2, MAP10, HIPK2, UBP1, ABR, PCDH20, SIRAL2, LZTS2, FAM3A, S1PR3, CHRNB3, MTHFS, ABCG2, CACNG3, CNR1,
HAP1, SERTAD4, CDK18, KLF3, ZNF649, GABRR1, DRC1, NR1D2, EXT2, LRRC4B, KLF4, INTU, MRPL57, UIMC1, ENY2, IPO9, GTF3C3, PLXNA4, RTN3, LPAR6, SYT1, PRMT6, RO60, HPGDS, SCP2,
NRGN, TBCEL, SGSM3, RANBP2, ERI2, ATP2B3, CIART, RNF207, NDNF, PTPN5, BASP1, TPK1, DBNDD2, SGIP1, FAM234B, SLC4A10, F8, SLC1A1, SCG3, APP, HYDIN, LGALS1, GNG3, MB21D2, KCNJ1,
DNAJC6, LAMP5, MPP2, S1PR1, RPL19, PHF14, GNA14, TAF6, ANKRD19P, AIDA, CYP46A1, ARHGAP21, SEC22B, PDE6B, PLD5, DNAH7, LRPPRC, DRD5, NTM, EPHA4, CYCS, TSNAX, DYNC1I2, ATXN7L3, ITGA3,
PTPDC1, MCL1, LMO3, CHRNA6, STXBP3, KLF8, GEMIN8, FAAP20, MECR, AP3B2, SCRN1, IFI16, CMPK1, WSB2, ARV1, PTPRA, TRAF5, TAFA5, ATP6AP2, MOBP, PPP4R2, ZNF23, SMOX, LPIN1, SPHKAP,
NR2E1, CAMKK2, MICAL1, RASGRF2, TCAF2, DAPK1, MLANA, UCK1, CCKBR, ARL13B, CA10, ELP5, CNIH4, MOG, ERCC6L2, MYO1H, ZNF662, PDE2A, SETD3, RAB5A, CD99L2, ACAP3, L3MBTL2, ACSF2, CHID1,
ADI1, EGLN1, NOTO, FAM169A, EPB41L1, UBE2J2, ATP5MC3, RPL28, SLC7A8, CCNDBP1, GJC2, ZNF138, SNX10, LPAR1, PI4KAP2, PDC, STYK1, MFSD6, ZC3H12C, CLDND1, HAAO, ARHGEF9, COPZ1, TMIE, NEGR1,
CDK5R2, DTNA, ATXN2L, KCNJ4, MEF2A, NT5DC1, MFAP3L, TLE4, ZMIZ2, LEF1, MCF2, ALDH6A1, SNCA
